CXXC4 (CXXC finger protein 4)
Homo sapiens, ChEA3, ReMap ChIP-seq library

Content: genes near the strongest ChIP-seq peaks of the factor, merged over experiments

Putative targets (1446):
HOXA7, HOXB6, HOXB3, HOXA3, HOXB8, HOXA6, HOXA10-AS, MIR196B, HOXA5, HOXB5, HOXA9, HOXA10, HOXB9, HOXB-AS4, HOXA11-AS, HOXA4, HOXA11, HOXA-AS3, HOXB4, MIR10A, BCOR, MIR196A1, HOXB7, TNRC18, TRIM7,
HOXC8, HOXC-AS1, HOXC-AS2, LINC01962, HOXC4, HOXC9, MIR196A2, DLX2, DLX2-DT, MIDN, HOXC6, TRIM41, MIR4638, CIRBP, JUNB, HOTTIP, ATP5F1D, MIR5684, HOXC-AS3, HOXC10, DLX1, HOXA13, PRDX2, ZIC2, CBARP,
CIRBP-AS1, CCDC106, CBX4, RNASEH2A, MIR6883, PER1, ZNF581, ZNF580, PSD, FOXC1, FBXL15, ZNF503-AS2, ZNF503, LINC01977, HES7, ZIC5, MRPL53, TTC31, HOXC5, MOGS, CCDC142, FOXCUT, LINC02086, FAM174C, ZNF784,
VAMP2, KDM6B, MIR615, NEK8, TLCD1, WBP1, U2AF2, SOX4, BAHCC1, NOC2L, ID2-AS1, SNORD4B, KLHL17, SNORD42A, HOTAIR, HOXD10, ALOXE3, TMEM88, SNORD4A, BORCS6, ID2, INO80B-WBP1, INO80B, HOXD11, HOXA-AS2,
MIR4740, SAMD11, SNORD42B, TMEM107, PLEKHN1, HOXD9, MXI1, CYB5D1, RPL23A, SNORD118, HOXD12, HOXD8, HOXC11, DDA1, RAB34, ABHD8, CUEDC2, HES4, PHF23, ISG15, H4C2, HOXD3, SOX12, HOXD-AS2, MIR212,
MIR132, HES1, DVL2, GABARAP, LENEP, H4C1, H3C2, LZTS2, PERM1, FLAD1, ZNHIT2, TM7SF2, HIC1, ZNF703, H3C1, H2AC4, ZBTB7B, HOXD13, NRN1, MIR4258, MRPL34, CKS1B, CATSPERZ, SHC1, CBX8,
SPEN, KCNK4, FOSB, ESRRA, IER2, STX10, BAD, PNPLA2, OVCA2, HSP90AB1, MIR146B, MRPL49, ZNF865, LINC00554, BCL11A, MIR324, FAU, H1-1, PRRT2, AURKB, DLG4, BEST2, SP8, MAZ, RTKN,
SNORD96A, CRACR2B, HOXA2, ERCC1, PROCA1, SNORA52, ACADVL, FIZ1, ACTB, PAGR1, ZNF213-AS1, CD151, SNORD95, ELP5, PIDD1, RN7SL215P, RPLP2, PANTR1, SEPTIN1, MIR6088, PPFIA3, KLF16, C19orf73, NFKB2, U2AF1L4,
PSENEN, ZNF524, WDR74, RNU2-2, METRN, RGMB, CTDNEP1, MIR1199, SKIDA1, C19orf67, SCO2, MRPL43, GATA2-AS1, JMJD8, TWNK, SWSAP1, CCDC85B, QPCTL, SNRPD2, SAMD1, LBX2-AS1, MIR4647, TRAF4, STX5, IGFLR1,
FIBP, SIN3A, STUB1, RHOF, LIN37, MISP3, HOXB-AS2, RGMB-AS1, IRF2BPL, LINC01089, MLLT10, LBX2, LTBP4, GPR137, SETD1B, PAQR4, CPSF1, SLC39A4, POU3F3, PKMYT1, FBXL16, HMGN4, MIR642A, ZNF771, TYMP,
MIR6893, TONSL-AS1, VPS28, TONSL, WDR24, KLF9, ANO8, WDR90, GTPBP3, ZNF213, FOSL1, RPS19BP1, RHBDL1, NPTX1, MIR6751, NOXO1, GFER, SYNGR3, MVP, RAC3, TPI1, PYGO2, SLC35B2, MIR1469, GATA2,
POU3F2, ZCCHC3, PDZD7, SDF2L1, AGRN, SFXN3, TFAP4, EPOR, MTA2, ROM1, MINCR, EML3, WNT11, MIR10B, APC2, ANTKMT, LIN7B, CDT1, CIMAP1B, H2BC3, LRRC14, RECQL4, ZNF692, SLC33A2, RHOT2,
LRRC23, LINC00324, GIPR, RNU6-471P, ERF, HOXD4, CTSW, EFNA2, PPM1N, GREP1, MIR425, NDUFAF3, MIR191, H3C3, NR2F1-AS1, USHBP1, LIX1L, DCXR, RACK1, UFSP1, TRMT112, PRDX5, KREMEN2, DNAAF3, MAST1,
POLR2L, DALRD3, NCAPH2, TSPAN4, CALY, MCRIP2, TUT1, TFAP2A-AS1, CIC, PCGF1, GET3, METTL26, TBL3, BMI1, LMF2, EVX2, ANKLE1, TNNI3, ZNF598, NPW, ODAD1, ANKRD34A, IRF2BP1, NR2F1, DPH1,
POLR3GL, DBP, SSBP4, HSPB6, EMP3, PROSER3, SNORA70, TRIR, RTBDN, CENPB, CDC25B, ATN1, REXO1, EFEMP2, CCDC116, PRAP1, SYVN1, FUOM, LRRC24, C12orf57, MGAT4B, RNU7-1, GPT, CENPX, MIR301B,
MAP2K7, SQSTM1, TFAP2A, C19orf25, SEMA6A-AS2, SPEF1, GPS2, MIR130B, HRC, SEMA6A, ANP32A, YIF1A, H2AC11, EMX2, SRRT, LRRC45, SPESP1, GLI4, PDGFA, RNF151, H2BC11, RPS15, RNU6-118P, EFNA3, MIR6849,
HEXIM1, TOB2, ACHE, CRTC2, MIR1234, THAP11, KDELR3, SNORA78, H4C9, ATF4, ID3, SNHG9, USP5, CDCA3, RPS2, ZNF696, ENO2, RN7SL219P, YDJC, NUTF2, MIR6737, ZNF536, H2BC12, H2AC12, MIR3944,
C8orf82, SPSB2, KAZALD1, B3GAT3, SIX5, MIR3143, EIF5A, ECHS1, APRT, SLC25A22, PTPN6, CNIH2, RPL18, PFN1, DM1-AS, CLDN7, HCG11, TMEM151A, SPHK2, SNORD22, CENPT, PIEZO1, EMX2OS, SNORA64, ENO3,
SET, ABHD17A, NRSN2, H2AC7, H3C4, H4C4, PANO1, GSK3A, H2BC7, C20orf96, NEURL4, SNORD30, RTN2, ISYNA1, CFL1, SNORA10, ADO, TNPO2, FLYWCH1, MIR6875, COMMD3-BMI1, MEIS2, ISG20L2, WFIKKN1, DENND4B,
SNORD3J, HNRNPF, NR2F2-AS1, METTL25B, LINC02288, MRPL24, HAGHL, CCDC78, SATB2-AS1, COASY, NXF1, PLCB3, MCM7, AP4M1, TRIP6, CCDC9, SLC2A4, HNRNPL, PLPPR2, VGF, YBX2, TAFAZZIN, WDR6, COMMD3, PPP1R14B,
SYT5, PPP1R35, RAB1B, SNORD28, H1-2, TRPM4, RNU6-2, TLX2, TMEM259, H4C5, RPL10, DNASE1L1, KISS1R, EBF3, ADM, PDE4A, SNORA80C, CREB3L4, NFKBIE, SNORD27, MLX, NRSN2-AS1, TMEM203, NDOR1, ZNF48,
KCNJ4, PLCD3, SNORD26, HOXA1, TGFBR3L, RNF126, ARID3A, TPRN, FLYWCH2, IRF3, PRMT1, CDC37, SNORD25, MILIP, MAFG, IMPDH2, PKN3, SLC39A1, PAOX, BCL2L12, CNN2, LRRC8E, SNHG1, EEF1G, ACBD4,
GP1BB, SLC3A2, TBC1D24, ZFTRAF1, KIFC2, NTN3, MIR939, MATCAP1, MYPOP, MIR608, HOTAIRM1, RTN4RL1, AMPD3, TM9SF1, PRPSAP1, PBXIP1, C11orf68, RNA5SP463, NR2F2, MUS81, TSSK4, DRAP1, FKBP2, CDC25C, TMEM179B,
HSD17B1, CHMP4A, ZCWPW1, CDKN1A, SNAPC2, ZC3H10, ESYT1, NDUFB10, RREB1, PHF13, MIR1229, H2BC6, LINC01569, MEPCE, MIR4653, MIR6514, TMEM223, EFNA4, MIR6748, RPL41, PTCH1, PACSIN3, R3HDM4, RNU6-502P, PANDAR,
SACK1E, FAAP20, SIX1, CDKN2B-AS1, PALM3, KLHL21, GPS1, NFKBID, HCST, PRCC, KIF22, CDKN2A, MDP1, SETD5, MIR106B, MIR93, MIR1181, MIR25, RFNG, NOL3, CATSPERH, THUMPD3-AS1, VPS51, DLEU2, ADISSP,
ACAP1, IPO4, MIR2277, TNNT1, PPP1R16A, CA11, ABCA7, FOXH1, SIRT7, PIH1D1, FSCN1, CD248, PRR7, ALDH16A1, PRR7-AS1, RN7SL402P, ZNF205, ADCK5, HSF4, PYM1, CNPY4, LINC01475, RPL3L, STC2, TAF6,
SBF2, TAF6L, ARHGDIA, PPP1R13L, LTBP3, SPATA2L, POLR1G, ZNRD2-DT, ZNRD2, EIF4A1, BABAM1, RN7SL836P, BBC3, MSL1, EMD, GADD45GIP1, FSTL3, COPS6, RAD23A, KLC2, C10orf95-AS1, NKX2-3, FAM89B, NHERF2, VEGFB,
PTMA, GAS1, CHD7, SPAG7, GCHFR, JUND, PRKAG2-AS1, PRKAG2, FOXQ1, CD63, TRADD, AXIN2, SNORA48, NR3C2, DGKA, IGF1R, KIF26B, KMT2B, PYCR1, MIR6747, ALKBH7, MIR3188, CEND1, H2AC21, BOLA1,
EPHA7, EXOC3L1, NAGS, PCDH7, PYY, MYCBP2, FBXL8, PDLIM7, RNF208, TRIM8, H2AC20, KLHDC7B, ZFP36L1, PCDH10, EFNA5, H2BC21, TBC1D17, JADE1, GAS1RR, RNASE4, ANG, CYSRT1, IGF2BP3, NPHS1, SENP3,
SENP3-EIF4A1, AP1S1, DNAJC22, PTPRU, MIR6768, PCDH8, CLDN9, SLC25A11, TMEM141, CCDC183, FAM53C, PCYT2, POLR2G, C1QL4, SPRED2, FGF9, SKI, HES6, TMEM151B, TMEM143, SERTAD1, UNC5B, RNF167, FOXB1, HOXB-AS3,
PSMC3IP, SCARF2, SNORD10, PSPN, PNKP, SYNGR4, CTXN1, MIR5088, MIR6864, AKT1S1, MZF1-AS1, ING1, UBE2M, SEMA4G, CARS2, DNAJC4, SPHK1, DBN1, EPN1, RABL6, SATB2, MIR1244-1, RNF44, CATSPERG, MIR6865,
BRMS1, IRF2BP2, HOXC12, NPB, EMX1, ZNF839, ALYREF, VASP, RNF224, SESN2, E2F4, FLT3LG, CATSPERQ, FBXL6, RAI1, DMPK, ABHD14A-ACY1, NAGLU, GNB1, SNORA67, GANAB, LTC4S, KIF26A, SLC52A2, MYL11,
MYADML2, FLNA, DDIT4, ANAPC11, H2BC17, RN7SL2, C10orf95, KDM3B, CCDC183-AS1, SIX4, SIGMAR1, MIR6745, CHMP2A, RIN1, SERTAD3, H2BC5, P4HB, PAUPAR, GALT, H2AC17, PCBP4, H3C12, APLP1, B4GAT1, H2BC8,
LINC01730, EHBP1L1, HEXIM2, IL11RA, CDHR2, RNU7-26P, CD68, PRR36, H2AC8, TYROBP, SLC29A1, SSNA1, DAND5, MIR6782, ANAPC2, TBX6, JUN, JUN-DT, MIR6515, HSPB1, TBC1D10B, DDIT4-AS1, TMEM205, LINC02875, TNFRSF12A,
TBX2-AS1, JTB, HCFC1R1, THOC6, CLDN6, RN7SL560P, EML2, PRR14, MBLAC1, SLC34A3, GNB3, RAB3D, PRR19, TSEN54, TEDC2, H2AX, TNFSF13, TTC6, KCTD15, PAX6, H1-4, THAP3, MIR6885, MZF1, FOXA1,
UBTF, REEP6, DENND6B, PCSK4, NUBP2, PTOV1-AS2, ZNF629, H3-3A, CASKIN2, PLEKHH3, CALR, RDH5, PA2G4, ATP6V0C, IER5L, UNC5B-AS1, CHD3, ZNF672, SHKBP1, HIRIP3, ZNF576, SRRM5, UBC, MECR, SSPN,
IRGQ, KCTD11, JOSD1, MRPS34, SEPTIN5, HSBP1L1, EME2, INO80E, NAA38, AHNAK, ZSCAN16-AS1, MIR6794, MIR6790, ZNF837, DNM1, LINC01159, INTS5, ARID3C, LINC01703, PPIL2, BHLHE41, ICAM5, MPDU1, NME3, DAZAP1,
MIR3663, MIR3663HG, NR4A2, ARFGAP2, SLC17A7, VPS9D1-AS1, SALRNA1, SFMBT2, ABHD14A, MIR4749, VDAC2, PAFAH1B3, FGF22, APOLD1, C15orf62, FBRS, TMEM230, MIR5188, CDKN1B, C2CD2L, GTF2F1, REM2, LLGL2, ZNF3, ZFPL1,
DGKH, RNA5SP473, CIZ1, CDCA5, SCRN1, ZNF497, TRPT1, EEF2K, DCTPP1, ACY1, ZBTB3, COMTD1, ABHD14B, MAPK12, SNORD41, SECTM1, PTOV1-AS1, SCRT1, EMC9, PRICKLE3, NUDT22, RPS5, TOR2A, MIR6807, TBX1,
L3MBTL3, LINC02585, MIR4754, SPACA4, CELSR3, SPAG6, PTOV1, RNU6-225P, HMBS, IER5, CCDC159, NKX2-2, LBX1, LBX1-AS1, ITGA7, PTMS, BLOC1S1, ATP6AP1, GDF11, KCTD2, MRPL58, RNU6-362P, SLC12A9-AS1, HMG20B, MIR3620,
YPEL3, CALM1, LINC01273, CEBPB, HMGN1, RMDN3, GTPBP1, ZNF579, DCTN3, IQCN, PHPT1, MIR7703, LINC00963, USP21, CILP2, NXPH3, ATXN7L3, MIR3190, CEBPB-AS1, RELL2, FBXL19, TUBGCP2, C1orf35, HDAC3, UBL4A,
RNPEPL1, RABEP2, PSME2, ZKSCAN8, PPP4C, FBXL19-AS1, RNF31, TUSC2, C11orf98, MFSD12, CHPF, TMEM198, CSKMT, SNORA57, ARF6, MIR152, SH2D3C, RN7SL549P, RNU6-1238P, PSME1, ATP5IF1, UFC1, H3C6, LRP10, TMEM95,
MEF2C-AS2, CDK9, FHOD1, MIR3960, CCND1, RNU4-1, ICAM4, COPZ2, MLF2, SLC19A1, UNC45A, MAMDC4, REC8, EML2-AS1, ZNF487, MADCAM1, PDF, SYNCRIP, TPGS1, CDK4, MARCHF9, ANKMY1, RNU4-2, MAPK11, MIR3132,
ADAM15, PLXNB2, MYCL, CSPP1, SELENOV, CALML6, FARSA, TBC1D10C, GAPDH, NKX2-2-AS1, PUS1, WDR54, GRIN3B, DQX1, PPP1R3E, CCL27, HYAL2, UQCC3, GAMT, ZNF646, RN7SL684P, SMCR2, ZNF668, RTL8B, AMDHD2,
LAGE3, E2F2, C2orf81, PLEKHG2, MIR4530, TRIM52, RNU6-607P, RPL13A, TLE3, MYMX, ARF1, PIGO, PCNA, SEMA3B, TRIM52-AS1, SEMA3B-AS1, FANCG, GPR146, DOC2A, RAB40C, PRKACA, FIMP1, CDS2, CNTNAP1, RN7SL3,
LINC01311, MIR4750, HDDC3, CAPNS1, SLC10A3, ZNF319, DUSP28, ZSCAN16, KEAP1, LBHD1, ACTG1, LINC02166, IFRD2, NAA80, HYAL3, NIP7, CD19, RASGRP2, ZNF276, COG8, TRIM28, BCL6B, SERPINB6, LINC01011, NQO2,
AJM1, CKB, MRC2, EDF1, BCL2L2-PABPN1, CUX1, MPP2, NFATC2IP, RASSF1-AS1, NR2F6, VPS9D1, INHA, DMWD, MIR200CHG, DCST1-AS1, USB1, ACTR1A, FITM1, MIR6872, RNA5SP383, SIRT4, FARSA-AS1, NEMF, RN7SL473P, MYL6B,
ECH1, RN7SL525P, MRPL55, FGF18, NEDD8-MDP1, GCAT, GMPR2, TMEM167B, MIR5689HG, NEDD8, SUFU, ZFP36, ST6GALNAC4, GATD1, DAGLB, KDELR2, HDAC10, GALK1, MNAT1, MIR4257, NAT16, CDKN2B, DPAGT1, DLL3, SPR,
MIR200C, OCEL1, PPOX, VKORC1, INAFM1, MOK, ZNF22-AS1, ZNF22, IRF9, F12, DEPP1, HOMEZ, ALDOA, DNAJB8, TUBB4B, DNAJC8, PPP1CA, INTS1, CCR10, ANXA2R, GDI1, ZNF511-PRAP1, PRSS53, RPL7A, MED22,
RNU6-9, LINC01971, REX1BD, CLPP, DUS1L, MIR330, SCAMP4, RENBP, B3GNT9, FBXW9, PRKCE, TP53, MIR6720, ADAT3, MIR141, YJEFN3, OBSL1, SNORD24, GRK6, CARNS1, BCL2L2, NAA10, UBA52, CDC20, MED16,
NEMP1, LINC00518, RPS6KB2, ELMO3, SNORD32A, TMEM231, ADM5, MIR1271, SNORD36B, EFNA1, ARHGAP4, CFLAR, HIGD2A, NACC1, ARL10, SNORD36A, NOTUM, SCAF1, SLC25A1, SLC66A2, CDC42EP1, YWHAZ, RPP25L, FOXF2, PTRH1,
NOP16, MIRLET7BHG, SNORD36C, NANOS3, NAB2, RN7SL385P, PRR34-AS1, CCDC107, NR1D1, SOX15, PRR34, TROAP, CLTCL1, NEDD4L, FOXD3, ARHGAP33, HTRA2, TRIB3, H1-0, ADAMTSL4, IVNS1ABP, FNDC3A, MIR497HG, MYNN, ELL2,
LINC01012, ZNF512B, RNU2-62P, TENT5A, LGALS1, BICDL2, HYAL1, RDH10, ABTB2, TBC1D4, ZMIZ1, PDXP, ZGLP1, VPS11, RN7SL600P, ETV2, MIEF1, DUSP1, PFN3, MIR935, HSD17B14, SAMD4A, FZD8, CTDSP2, MIR4525,
SMAD6, FZD7, SNORD33, ACTRT3, AMD1, UTRN, NRCAM, ZSWIM6, HMGA2, WNK1, ANP32B, SPSB3, CCDC85C, BARHL2, SMG7, SIM2, MIR148A, FOXD3-AS1, NIPBL, TUBGCP6, POLRMT, SMG7-AS1, NFIL3, RN7SL573P, PAX2,
FOSL2, CDH2, SLIT2, MIR4683, ZNF511, WRAP53, PLP2, DLK2, TBX2, AUP1, ICAM1, ZBTB10, UBXN1, SNORD34, STOML2, GATA6, SDK2, RNU2-23P, SPRY2, LSMEM2, CRNDE, TMEM126A, PPP6R2, IRX5, NHSL3,
RASSF1, MN1, ZMIZ1-AS1, EID2B, TRMT1, ATXN7L2, FOXP1, FRAS1, MYC, VCP, ECSIT, FBXO46, ZMYND10-AS1, SMARCA2, PLA2G15, RPL7, OSR2, VPS36, GATA6-AS1, SHOX2, SNORD35A, ADAMTS1, MTG1, RASIP1, MAP3K6,
MIR5695, PPP1R42, DCST2, DCST1, TRIT1, GAS2L1, DUSP12, SLC16A13, CNPPD1, RSRC1, MIR4312, MIR6734, ZYX, BHLHE40-AS1, ETFB, NANOS2, MAML3, MAFK, SAMD10, CIAO3, STK3, MIR4292, CTBP2, JARID2, DEDD,
ELOVL6, SYCE2, DNAJB14, PRMT5-AS1, TMEM52, CUL7, ZNF516, ZNF516-DT, CTF1, NCOR2, LAG3, DOK3, SLC34A1, SOX21, MIR497, CENPV, FOXF2-DT, SURF2, EIF1, SCARNA2, TMEM134
